sexual reproduction (GO:0019953)
Arabidopsis thaliana, miEAA, GO Annotations indirect mature

microRNAs (4):
ath-miR172b-3p, ath-miR172c, ath-miR172d-3p, ath-miR173-5p
